# Failure Of Superovulation MP:0031422

Organism: Mus musculus
Source: Enrichr library MGI Mammalian Phenotype Level 4 2024
Set type: genes associated with a phenotype
Resource: http://www.informatics.jax.org/

Genes (14):
- Fancl (Fanconi anemia, complementation group L)
- Esr2 (estrogen receptor 2 (beta))
- Ptgs2 (prostaglandin-endoperoxide synthase 2)
- Nrip1 (nuclear receptor interacting protein 1)
- Ybx2 (Y box protein 2)
- Trp73 (transformation related protein 73)
- Esr1 (estrogen receptor 1 (alpha))
- Tbpl2 (TATA box binding protein like 2)
- Ddr2 (discoidin domain receptor family, member 2)
- Ubb (ubiquitin B)
- Cyp19a1 (cytochrome P450, family 19, subfamily a, polypeptide 1)
- Irs2 (insulin receptor substrate 2)
- Pgr (progesterone receptor)
- Ggt1 (gamma-glutamyltransferase 1)
